# autosomal dominant pseudohypoaldosteronism type 1

Organism: Mus musculus
Source: Alliance of Genome Resources disease annotations
Evidence codes: IEA electronic annotation; TAS traceable author statement

A pseudohypoaldosteronism characterized by Salt wasting resulting from renal unresponsiveness to mineralocorticoids that has material basis in heterozygous mutation in the NR3C2 gene on chromosome 4q31.

Associated genes (1):
- Nr3c2 (nuclear receptor subfamily 3, group C, member 2): implicated, TAS (Nr3c2<tm1Gsc>) PMID:9689096 | implicated via orthology, IEA based on NR3C2 (Hsa)

Identifier: DOID:0060855
Synonyms: autosomal dominant PHA 1; PHA1A; pseudohypoaldosteronism, type I, autosomal dominant; pseudohypoaldosteronism, type I, dominant
Parent terms: is a autosomal dominant disease; is a pseudohypoaldosteronism
